Disease: Hematoma
Species: Mus musculus
Database: Rat Genome Database disease ontology annotations
Description: A collection of blood outside the BLOOD VESSELS. Hematoma can be localized in an organ, space, or tissue.
Identifier: DOID:9006013
Synonyms: Hematomas
Parent terms: is a Hemorrhage
Child terms with annotated genes: Spinal Epidural Hematoma (1); Subdural Hematoma (10)
Evidence codes: IEP expression pattern; ISO sequence orthology

Genes annotated directly (2):
- Cd36 (CD36 molecule): ISO PMID:24808360 | treatment, IEP PMID:24808360
- S100b (S100 protein, beta polypeptide, neural): ISO from CTD PMID:19027832; ISO PMID:19147496

Further genes annotated to more specific terms (10):
Epo, F7, Gp6, Kcnn4, Mdm2, Plat, Pura, Sptlc1, Trpm4, Zeb2
